Organism: Macaca mulatta
Source: Gene Ontology annotations
Aspect: biological process
Evidence codes: IBA biological aspect of ancestor; IEA electronic annotation

Genes annotated directly (2):
- A0A1D5RGM0: involved in, IBA
- LOC100271729 (uncharacterized LOC100271729): involved in, IBA

Genes annotated directly: involved in, IEA (16):
EIF2B2, MTOR, EIF2B5, EIF2B4, PRRC2B, RPS6KB1, DHX29, DDX3X, EIF2B3, YTHDF2, LARP1, EIF2B1, RPS6KB2, YTHDF3, KHDRBS1, YTHDF1

Genes annotated directly: involved in, IBA; IEA (4):
- BOLL (boule homolog, RNA binding protein)
- DAZL (deleted in azoospermia like)
- HABP4 (hyaluronan binding protein 4)
- UHMK1 (U2AF homology motif kinase 1)

Further genes annotated to more specific terms (7):
- AKT2 (AKT serine/threonine kinase 2)
- DNAJC3 (DnaJ heat shock protein family (Hsp40) member C3)
- METTL3 (methyltransferase 3, N6-adenosine-methyltransferase complex catalytic subunit)
- NCK1 (NCK adaptor protein 1)
- PKP1 (plakophilin 1)
- PPP1R15A (protein phosphatase 1 regulatory subunit 15A)
- SH3BGRL (SH3 domain binding glutamate rich protein like)

GO term: positive regulation of translational initiation
Any process that activates or increases the frequency, rate or extent of translational initiation.
Identifier: GO:0045948
Synonyms: up regulation of translational initiation; up-regulation of translational initiation; upregulation of translational initiation
Parent terms: is a regulation of translational initiation; is a positive regulation of translation
Regulates: positively regulates translational initiation
Child terms with annotated genes: positive regulation of translational initiation in response to stress (2); positive regulation of cytoplasmic translational initiation (6)
